GO term: spliceosome conformational change to release U4 (or U4atac) and U1 (or U11)
Species: Arabidopsis thaliana
Database: Gene Ontology annotations
Description: Rearrangement of the pre-catalytic spliceosome containing U4 (or U4atac) and U1 (or U11) snRNPs to unpair U4 (or U4atac) from U6 (or U6atac) and release it from the spliceosomal complex along with U1 (or U11).
Identifier: GO:0000388
Parent terms: is a protein-RNA complex assembly; part of spliceosomal conformational changes to generate catalytic conformation
Aspect: biological process
Evidence codes: IBA biological aspect of ancestor

Genes annotated directly (2):
- AT2G42270 (U5 small nuclear ribonucleoprotein helicase): involved in, IBA
- emb1507 (U5 small nuclear ribonucleoprotein helicase): involved in, IBA
